# MYF5 (myogenic factor 5)

Organism: Homo sapiens
Source: ChEA3 tissue library, other lower GI
Content: genes co-expressed with the factor in samples of this tissue

Co-expressed genes (300):
PRR32, PAX7, MYH8, VGLL2, MYL1, MYH3, ARHGAP36, KLHL41, TNNT3, MYMK, SLN, ACTN2, CHRND, CACNG1, ACTA1, MYL4, MYL11, CAV3, TNNI2, RPS23P8, NEB, DUSP29, ACTC1, LRRC30, DBX1,
TRDN, MUC12, MYBPH, MYBPC1, CKM, AQP12B, HMGB1P28, MYF6, TNNC2, ARPP21, LRRC14B, CHRNG, DUSP13B, DADB-110M10.7, XXBAC-BPG32J3.19, AC090498.1, EBF3, PPY, SUMO2P6, CA3, FGF4, UNC45B, HJV, KIF5C, SRL,
EEF1A2, RP3-407E4.2, RYR1, OR5M3, CASQ2, MYOM1, DCX, MYH7, GOLGA6L11P, CSRP3, GRIK3, RPL7P1, APOBEC2, IGF2, EEF1A1P5, TIMD4, PLP1, ELAVL3, RIMS4, PEG10, MYOM2, FGF6, RP11-738O11.13, STAB2, TNNI1,
KIF1A, LDB3, MYOD1, MTCYBP18, CTD-2287O16.1, ARID3A, AC016708.2, RP3-407E4.3, SCN4A, PPP1R3A, PHOX2B, ELAVL4, XIRP1, CACNG5, MYT1, KCNQ2, NRK, RP11-958N24.2, PAX4, OR4E1, PKD1P5, MYOG, MEOX2, PKIA, RIMS3,
NOS1, MPZ, GAP43, STMN2, ATP1A3, MESTP4, PRPH, XIRP2, LGSN, DHRS7C, AC073465.2, ERHP1, TATDN2P3, COL2A1, MYOZ2, TUBB2B, TPH1, DSCAM, ATP1B4, RP1-249H1.3, CICP1, SOX10, SNRPEP2, SHISA7, SP6,
CHRNA1, RET, TMEM178B, MAPT, DPYSL5, TRIM71, COL20A1, STMN4, SLC5A7, PTPRZ1, RPL31P28, ASB5, GPC3, ALK, RP11-766F14.2, CNNM4, SLITRK2, BMP3, CHRNA3, NOL4, ANK2, KCNQ5, NGB, KLHL40, TAGLN3,
SPTB, MUC5B, RP1-241P17.4, RBBP4P5, KIAA0408, NPM1P42, SLC25A6P1, RP3-422G23.4, COL6A6, AC060834.2, HS3ST5, ZNF804B, MYOZ1, PPP1R3B, ASTN1, OR5M11, RP11-444K7.8, DCLK1, NEUROD4, PHOX2A, CACNA1S, RP11-671M22.4, MAMDC4, SORCS3, RP11-424I3.1,
RP11-693J15.3, PPIAP22, PAICSP4, SEMA3D, DUTP3, TEX47, NCAM1, OR5P2, GFRA1, CYP2W1, CELF3, ITM2A, OR5P4P, CICP11, LHX8, PRAC1, OR5E1P, SOX21, OR5P3, DRD5P2, NXPE1, SOX2, NEFL, PAX9, RPL18AP14,
SLC18A3, RTN1, AP000857.2, YWHAQP9, INA, FBN2, RPL23AP16, CTB-23I7.1, COL21A1, RP11-211N8.6, ANKRD20A10P, HSD17B7P1, DPPA2P1, OR7E99P, FAM163A, SLIT1, USP9YP28, P2RX1, MTND4LP9, AC108059.1, RP11-197P3.1, TUBA1A, CACNA1B, HMX2, SCN7A,
TMPRSS11A, GRHL3, HIC2, FGFR3, E2F6P1, LRRC55, MEF2C, ZNF804A, IL1RAPL2, SLITRK6, LDHAL6DP, PRELID1P2, TRIM67, SEPTIN3, RPS27P14, TXNP5, ACTL6B, LMOD2, HAVCR1, VSTM2A, CAPNS2, OR52E7P, NYNRIN, HIF3A, HNRNPCP6,
KRT8P21, CNTNAP5, POU3F4, RANP2, PTGDR, AMACR, RPS3AP42, CTB-56J15.1, VN1R76P, HRH3, CAMK4, CA10, TBX4, CPLX2, FOXP2, GPR139, IBSP, AGKP1, SDAD1P4, TBX5, TBX18, PARP4P1, ALPK3, MYO18B, RP11-292B8.2,
C1QL2, CAPNS1P1, RP11-119H12.4, OFD1P4Y, PRG3, POU4F1, RP11-232D9.4, RP11-342M1.6, DSCAML1, AC010492.5, TP63, PEG3, WSCD2, EIF4A1P12, GPR87, PSMA6P4, MAB21L1, SH3GL3, NRXN1, TMEM151B, AC002127.2, ST6GAL1, NWD2, PLAGL1, ASCL1
